PURG (purine rich element binding protein G)
Homo sapiens, ChEA3 tissue library, cervix

Content: genes co-expressed with the factor in samples of this tissue

Co-expressed genes (300):
MAGED4B, MAGED4, SERP2, ZNF502, RAB9B, GSTA4, HSD17B14, LRCH2, ALDH1A1, FNDC4, MTCL3, JAM3, STON1, HOXD13, TMEFF1, KCND2, MMP2, CDO1, DOK5, TMSB15A, CTSO, HEPH, LUM, VAT1L, RNF144A,
DCN, HOXD12, CTSK, GSC, PCDHGB7, PAMR1, TMEM150C, BRINP1, METTL24, NAP1L3, PTGDR, PLPP4, SPHKAP, CNRIP1, GJA1, CCDC178, SELENOP, GNG8, RP11-798K23.5, MAP1A, PCDHGA12, NLGN1, TMEM200A, RP11-703I16.3, TCEAL7,
DIXDC1, CNTNAP3P1, FAP, PCDHB5, COL14A1, WNT2, PCDHA6, PCDHGB4, OLFML3, LOC100421166, ZNF711, COL24A1, TCEAL2, PROS1, SPON2, GTF2IP4, PCDHB3, RET, TMEM35A, PRRX1, FAM162B, TBC1D3E, KCNK2, C1S, CALD1,
CLIP3, LRRC66, GNA14, EMILIN1, CTHRC1, SGIP1, RSPO1, TMOD1, LL0XNC01-240C2.1, C14orf132, HFM1, PCDHA3, PCDHGA3, MIMS2, ZNF454, ANGPTL2, SNAP91, PCDHA7, PCDHGA11, PTGFR, CYBRD1, SFRP1, ABCA6, CPXM1, SNX9,
PTN, CEMIP, MAGEH1, COL1A2, H2BW2, RBMXP4, AKAP19, TMEM132D, TMEM215, NDN, EFEMP2, RXFP1, XG, FAM131B, ATP5PBP5, GPNMB, DPP4, RND3, PKIG, APPL2, CORO2B, COL6A3, RBM24, AMOT, ACSS3,
GPRASP2, TPST1, WT1, STMN2, EDA2R, PKD2, PCDHGB2, TMEM252, SLC40A1, SERPINF1, DCAF12L2, RP13-565O16.2, BCL2L10, NIPAL2, MXRA8, SOX4, LRRC17, MDK, GPC6, TMEM204, MGP, CATSPERT, NEFM, C1R, PCDHA2,
PDGFRA, THY1, C8orf48, POMC, CYP39A1, MEX3B, EPS8, NR0B1, TIMP2, ADAM33, MFAP4, CCL11, PDGFD, BNC2, LRRN4CL, C1QTNF5, PAM, PDZRN3, USP9YP21, SERPING1, SLC2A10, PCDHGA4, TENM4, LRFN5, ASTN1,
LRRN1, MAN1A1, PTGES3P1, RP11-974F13.1, FGF7, ADAM23, KANK2, RHOJ, CDH11, HSPB6, CASP12, CDH13, HYDIN2, ISLR, SLC26A10P, PCDH18, CRYM, MAPK10, DNAI3, AEBP1, THBS2, ST8SIA2, ZNF853, KRTAP1-5, GTF2A1L,
UBE2D3P3, PCDHB7, MAP6, C19orf18, SRPX2, RP11-1180F24.1, IL17RD, CYS1, BEND6, FAM20A, BEX4, HSPB2-C11orf52, ITM2B, CXCL12, ALDH1A2, FRZB, CLIC4, PNMA8B, COL6A2, MAGED1, APBB1, ZNF521, FMOD, ZEB1, KIDINS220,
POSTN, SPOCK1, RAB23, ADAMTS7, SERINC1, UBL3, HPSE2, MITF, SOBP, NPR2, ADCY8, FIBIN, PRSS35, SYT11, GAS2, MICU3, FAM90A11, SPATA18, RFX8, LPAR1, MYZAP, RSPO2, MAP1B, RP11-578F21.10, ZMAT4,
PLXDC2, TEK, MFGE8, SMARCA1, MMP3, ADGRL4, PBXIP1, F2R, RNF11, PNMA6A, HOXA13, ARHGAP24, MOXD1, ETV1, PWWP3B, COL21A1, HSPB2, DPYSL4, PCDHA8, PALLD, ABCA9, WBP1L, CNTN6, GRIA3, ZMYND12,
CLDN11, KIF3C, FGF20, PCDHGA2, COL11A1, CD248, FAM114A1, RP11-137N23.1, OR13E1P, GREM1, NR2F2, AC026369.1, SMPDL3A, SALL1, CLDN23, COL6A1, XPNPEP2, TECTA, LIMS4, ANPEP, SLC2A12, SLIT2, STRADB, MEGF10, TRPA1
